microRNA set: meiotic cytokinesis (GO:0033206)
Species: Mus musculus
Database: miEAA, GO Annotations indirect mature

microRNAs (1):
- mmu-miR-340-5p
